cellular response to UV-C
Arabidopsis thaliana, Gene Ontology annotations

Any process that results in a change in state or activity of a cell (in terms of movement, secretion, enzyme production, gene expression, etc.) as a result of a UV-C radiation stimulus. UV-C radiation (UV-C light) spans the wavelengths 100 to 280 nm.

Identifier: GO:0071494
Synonyms: cellular response to germicidal ultraviolet light stimulus; cellular response to germicidal ultraviolet radiation stimulus; cellular response to shortwave ultraviolet light stimulus; cellular response to shortwave ultraviolet radiation stimulus; cellular response to UV-C light stimulus; cellular response to UV-C radiation stimulus
Parent terms: is a response to UV-C; is a cellular response to UV
Aspect: biological process
Evidence codes: IDA direct assay; IEP expression pattern; IMP mutant phenotype

Genes annotated directly (4):
- TED4 (Plant heme oxygenase (decyclizing) family protein): acts upstream of or within, IMP PMID:22419743
- REV3 (recovery protein 3): involved in, IMP PMID:21030509
- PCC1 (pathogen and circadian controlled 1): involved in, IDA PMID:19781011
- ETL1 (SNF2 domain-containing protein / helicase domain-containing protein): involved in, IEP PMID:15053760
